# mmu-miR-678

Organism: Mus musculus
Source: Enrichr library TargetScan microRNA 2017
Set type: predicted targets of a microRNA
Resource: http://www.targetscan.org/

Genes (534):
Abcb8, Ablim2, Ackr4, Adamts17, Adamts2, Adamts6, Adat2, Adgrf5, Adm, Adm2, Adora1, Aebp2, Aff3, Afg1l, Agfg1, Agmat, Ago1, Agpat3, Agt, Agtr2, Ahcyl2, Akap7, Aldh4a1, Ank, Ankle2,
Ankrd17, Ankrd52, Anks4b, Anp32a, Aqp1, Arfgef2, Arhgap39, Arhgef3, Arid1a, Arid5b, Arl2bp, Ascc1, Asl, Asph, Atp8a1, Atpaf1, Atxn1, Atxn7, Atxn7l3b, Auts2, Axin2, Axl, B3gnt7, Bccip, Bcdin3d,
Bcl11b, Bcl2, Bdkrb2, Bdp1, Bend3, Brd4, Brpf3, Bsdc1, C10ORF107, C11ORF87, C15ORF52, C16ORF58, C18ORF54, C1ORF21, C21ORF91, C2ORF68, C5ORF15, C6ORF106, C6ORF62, C7ORF49, C8ORF82, Caln1, Cap2, Cav1, Ccdc107,
Ccm2l, Ccr6, Cd93, Cdh23, Cdip1, Cdon, Cers6, Cfl2, Chga, Chrm2, Chrna7, Cic, Cipc, Cited4, Clasp2, Cldn2, Clec9a, Clic4, Clspn, Cmtm7, Cmya5, Cndp1, Cnnm4, Cnst, Col8a2,
Coro1c, Coxfa4, Cramp1, Creb1, Csnk1g1, Ctdspl, CXORF36, Cyp2u1, Cyrib, Cyth1, Dcaf11, Dcaf12, Dcp1a, Dctn5, Dcun1d5, Dennd1b, Deup1, Dhh, Dip2b, Dkk3, Dleu7, Dlgap4, Dmac1, Dnai7, Dnaja3,
Dnajc16, Dnal1, Dpy19l3, Dtna, Dtnb, Dzip1, Eda, Ednra, Eef2k, Ehd2, Eif4e3, Elmod2, Emx2, En2, Enpp4, Epn3, Eps8, Erlin1, Esyt2, Ezr, F5, Fam120aos, Fam149b, Fam171a1, Fam193a,
Fam20b, Fam234b, Fbxl19, Fbxo25, Fem1c, Fga, Fgd2, Fhip2a, Fign, Flvcr2, Fndc3b, Frmd5, Frmpd4, Fshb, Fut8, Fxr1, Fxyd3, Gabra1, Gabrg2, Gadd45b, Galntl6, Gas7, Gch1, Gdap2, Rgs16,
Gdf6, Gja5, Glp1r, Glrx, Gnb1l, Gng12, Gnl1, Gpam, Gpc6, Gpm6b, Gpr107, Gpr3, Grk3, Grm4, Grpr, H6pd, Hipk2, Hoga1, Hoxc13, Hoxd9, Hpcal1, Hs3st1, HSFY1, Hsfy2, Hsp90aa1,
Hycc1, Il10ra, Il21, Il31ra, Il36rn, Inf2, Inhbe, Ippk, Iqck, Iqgap1, Irs1, Itk, Itpr2, Ivd, Jakmip1, Jcad, Katnbl1, Kcna1, Kcnab3, Kcnk3, Kcns1, Kctd2, Kctd21, KIAA1211L, Kif1c,
Kitl, Klf3, Klhl29, Klhl3, Klhl32, Klhl5, Kpna4, Krt82, Lclat1, Ldb2, Ldlrad2, Lgi4, Lhx1, Limd1, Tbx1, Lmo3, Lmx1a, Lmx1b, Loxl2, Loxl4, Lrrc10, Lrrc15, Lrrc38, Lrrc57, Lrrc8c,
Lrrk2, Lrrtm3, Ltbp1, Lypd1, Map1b, Map2k7, Ebf3, Marchf3, Masp1, Matn1, Mbd2, Mcemp1, Mchr1, Mctp2, Met, Mfap1a, Mfn1, Mgme1, Mib1, Mical3, Mid1ip1, Mmp24, Mobp, Mpz, Mrpl48,
Msx2, Mtcl1, Mthfd2, Myadml2, Myo6, Myocd, N4bp2, Naa40, Nagk, Nbr1, Ncbp3, Ncoa4, Ndst1, Nedd4, Neo1, Nfatc2, Ngfr, Niban1, Nin, Nlk, Nmur1, Nod1, Nol3, Notch4, Npas2,
Cnp, Nptx1, Nr5a1, Nrip2, Nt5m, Ntm, Nudt21, Nup98, Olr1, Onecut2, Id3, Otud3, Otx2, P2rx6, Padi1, Pank2, Pag1, Paqr7, Paqr8, Pard3b, Parp16, Pbx1, Pcnp, Pcnt, Pde11a,
Pde4dip, Pde8b, Pdk2, Pdk3, Pecam1, Pef1, Peg10, Pex5l, Pgr, Phf21a, Phkb, Phldb2, Pik3r2, Pip4k2b, Pip4p1, Pla2g12b, Plcl2, Plekhm1, Plg, Plpp3, Pmaip1, POLR2J3, Pop7, Ppa2, Ppara,
Ppie, Ppm1e, Prcd, Preb, Prkca, Pkd2, Prmt6, Prpf4, Prph2, Psme3, Ptger3, Lars1, Ptprk, Pwwp2b, Rab11fip5, Rab36, Rabif, Rabl6, Rad23a, Rapgef6, Rasgrf1, Rassf2, Rassf8, Rbm33, Rbm38,
Rcbtb1, Rcsd1, Recql5, Reep3, Rer1, Rgs21, Rgs5, Rgs7bp, Rhbdl3, Rhof, Rhou, Rigi, Rimkla, Rnf141, Rprd2, Rtl4, Rtl8a, Rtl8b, Rxra, Cabp1, Sar1a, Sars1, Sash1, Scrn1, Sdk2,
Sdr42e1, Sema4b, Sema6a, Senp1, Septin8, Serp1, Setd7, Sgcd, Sh3bp5, Sh3kbp1, Sh3rf1, Sh3rf3, Sh3tc2, Siglec1, Sik2, Ska2, Skp1, Sla2, Slc10a7, Slc13a4, Slc1a7, Slc20a1, Slc24a4, Slc25a24, Slc25a5,
Slc26a10, Slc29a4, Slc2a12, Slc30a10, Slc30a8, Slc37a1, Slc41a2, Slc44a5, Slc5a5, Slc6a7, Slc7a2, Slc7a6, Slk, Slu7, Smad5, Snrk, Snx21, Sorl1, Sox11, Sox12, Sox2, Sp140, Spock1, Sprr1b, Spry4,
Sptlc2, Srp68, Srsf4, Ssx2ip, St6galnac5, Stac2, Steap4, Stk26, Stmn1, Sult4a1, Sumf1, Synpo, Syt4, Taf8, Tafa4, Tcf4, Tcf7, Tchp, Tcl1, Tedc2, Tgfa, Them6, Thrb, Thumpd2, Tiam1,
Timm10b, Tlr4, Tlx3, Tmem135, Tmem17, Tmem203, Tmem26, Tnfaip3, Tnks, Tnrc6b, Tob2, TP63, Trdmt1, Treml4, Trim62, Trps1, Ttc28, Ttc7, Ttc9, Tubb1, Tyw2, U2surp, Uba6, Ube2d1, Ube2ql1,
Ucn2, Usp25, Usp37, Usp6nl, Ust, Utrn, Vangl1, Vat1l, Vbp1, Vps28, Vwa1, Wasf2, Wasf3, Washc4, Wdfy2, Wwtr1, Xirp1, Ywhag, Zbtb1, Zbtb34, Zbtb40, Zc2hc1a, Zdhhc22, Zdhhc8, Zfp526,
Zfp609, Zfp629, Zfp784, ZNF25, ZNF275, ZNF3, ZNF444, ZNF544, ZNF571
